Organism: Caenorhabditis elegans
Source: Gene Ontology annotations
Aspect: cellular component
Evidence codes: IBA biological aspect of ancestor; IEA electronic annotation

Genes annotated directly: part of, IBA (4):
- CYTB (cytochrome b)
- isp-1 (Cytochrome b-c1 complex subunit Rieske, mitochondrial)
- ucr-2.1 (Peptidase_M16 domain-containing protein)
- T27E9.2 (Cytochrome b-c1 complex subunit 6)

Genes annotated directly: part of, IEA; IBA (4):
C14B9.10 F45H10.2 R07E4.3 T02H6.11

GO term: respiratory chain complex III
A protein complex that transfers electrons from ubiquinol to cytochrome c and translocates two protons across a membrane. The complex contains a core structure of three catalytic subunits: cytochrome b, the Rieske iron sulfur protein (ISP), and cytochrome c1, which are arranged in an integral membrane-bound dimeric complex; additional subunits are present, and vary among different species.
Identifier: GO:0045275
Synonyms: complex III; cytochrome bc(1) complex; cytochrome bc1 complex; ubiquinol-cytochrome c oxidoreductase complex; ubiquinol-cytochrome-c reductase complex
Parent terms: is a cytochrome complex; is a respiratory chain complex; is a transmembrane transporter complex; is a oxidoreductase complex
